Phenotype: Hypoleucinemia
Species: Homo sapiens
Database: Human Phenotype Ontology gene annotations
Description: The concentration of leucine in the blood circulation is below the lower limit of normal.
Identifier: HP:0500143
Synonyms: Decreased blood concentration of leucine; Decreased leucine concentration; Decreased leucine level; Decreased leucine level in blood; Low blood leucine levels; Reduced leucine concentration
Parent terms: is a Abnormal circulating leucine concentration

Genes with this phenotype in their diseases (1):
- BCKDK (branched chain keto acid dehydrogenase kinase): branched-chain keto acid dehydrogenase kinase deficiency (OMIM:614923, 26/27)
